GO term: protein prenyltransferase activity
Species: Rattus norvegicus
Database: Gene Ontology annotations
Description: Catalysis of the covalent addition of an isoprenoid group such as a farnesyl or geranylgeranyl group via thioether linkages to a cysteine residue in a protein.
Identifier: GO:0008318
Parent terms: is a prenyltransferase activity; is a catalytic activity, acting on a protein
Child terms with annotated genes: protein farnesyltransferase activity (2); protein geranylgeranyltransferase activity (5)
Aspect: molecular function
Evidence codes: IEA electronic annotation

Genes annotated directly: enables, IEA (6):
Pggt1b Ptar1 Rabggta Fnta Rabggtb Fntb
